long-chain fatty-acyl-CoA metabolic process
Danio rerio, Gene Ontology annotations

The chemical reactions and pathways involving long-chain fatty-acyl-CoAs, any derivative of coenzyme A in which the sulfhydryl group is in a thioester linkage with a long-chain fatty-acyl group. A long-chain fatty acid has an aliphatic tail containing 13 to 22 carbons.

Identifier: GO:0035336
Synonyms: long-chain fatty acyl CoA metabolic process; long-chain fatty acyl-CoA metabolism
Parent terms: is a fatty-acyl-CoA metabolic process
Child terms with annotated genes: long-chain fatty-acyl-CoA biosynthetic process (4)
Aspect: biological process
Evidence codes: IBA biological aspect of ancestor

Genes annotated directly (2):
- acsl3a (acyl-CoA synthetase long chain family member 3a): involved in, IBA
- si:dkey-97m3.1 (si:dkey-97m3.1): involved in, IBA

Further genes annotated to more specific terms (4):
- acsl5 (acyl-CoA synthetase long chain family member 5)
- elovl1b (ELOVL fatty acid elongase 1b)
- elovl6 (ELOVL fatty acid elongase 6)
- elovl7a (ELOVL fatty acid elongase 7a)
